# nuclear body

Organism: Canis lupus familiaris
Source: Gene Ontology annotations
Aspect: cellular component
Further genes annotated only to more specific terms: 355
Evidence codes: IBA biological aspect of ancestor; IEA electronic annotation

Membraneless organelle present in the nucleoplasm and usually visible by confocal microscopy.

Genes annotated directly (1):
- ZWINT (ZW10 interacting kinetochore protein): is active in, IBA

Genes annotated directly: located in, IEA (211):
TPP2, SCAF11, SAFB2, PIR, CLK2, DCLRE1B, DTX1, ERCC4, RALBP1, DRG1, APBB3, RNF4, ZBTB20, PLAGL1, ESRP1, PRDM15, DHX9, ZNF239, HOXC10, SF1, HIVEP1, CENPB, FAAP20, TP53INP1, ZFHX3,
BHLHE40, NELFA, ZBTB4, GEMIN7, NOCT, PRPF40B, PRDM8, YY1, EXO1, PQBP1, AFF4, RGS10, GEMIN4, DSN1, GEMIN5, HR, DGCR8, RNF169, TDP2, KCTD13, SKI, ASH1L, NCOR2, CBX1, RAD50,
CNOT7, RAPGEF5, DDX20, GNL3, MED19, ICE1, SLTM, CENPC, TINF2, PPP1R10, INO80B, FBXL3, SETBP1, LSM11, ZFP28, PPP2R3C, PIAS4, CENPI, RERE, AGL, USP15, MCIDAS, PSMB7, CBX4, SUGP2,
SENP2, ARNT, TONSL, GATA4, ZBTB16, TP53INP2, TERF2, WWTR1, SMCHD1, TOPBP1, GLIS1, CLIC3, ISX, GTF2B, INCENP, INAVA, HIF1A, HOXA10, CCNL1, SMAD6, SMN, PPME1, IKZF4, STAT4, RNF112,
ATRX, ATMIN, SPAG5, BCL11A, PBX1, MAMLD1, GEMIN2, TRIP4, METTL3, CCAR2, MSANTD1, SIM2, NAA15, SBF1, SP100, GFI1, FOXC2, HELB, GTF3C6, NR1D1, AIRE, PTPN23, SCRT1, NUP98, NELFCD,
HOXB7, TKT, L3MBTL1, KLHDC2, KNL1, CGAS, INTS13, UBE2M, LSG1, DAXX, ALX1, ACD, SYMPK, PARP3, MAML2, KIF18B, ZIC2, TRIM22, DAZAP2, ICE2, TERF1, PCNP, TCF20, ABRAXAS1, HOXA4,
PHC1, AMER3, PLAG1, RING1, RANBP9, MDC1, RNF168, SETX, ABL1, PRDM16, XRRA1, REXO1, BRCA1, RAD18, SUMO3, CCNDBP1, YARS1, GEMIN6, TP53BP1, SRPK1, MED7, INO80, XPA, LYRM4, CENPT,
CENPO, UBN1, SRCAP, VIRMA, PARP1, TELO2, ZNF174, CRTC1, BANP, SMNDC1, A0A8I3Q617, INTS7, PPWD1, COIL, WRAP53, INTS12, NFATC1, CREBRF, SUMO1, BMI1, NPAT, TLE2, NMNAT1, KDM5A, POLE2,
HIPK2, CALML6, CREBBP, RNF2, H1-0, CELF3, GSDMA, DBF4, TCF7L2, FANCD2, ELF2

Genes annotated directly: is active in, IBA | located in, IEA (5):
BABAM1, LSM10, SNAPC2, SRRT, UIMC1

Identifier: GO:0016604
Parent terms: is a intracellular membraneless organelle; part of nucleoplasm
Child terms with annotated genes: PML body (71); cleavage body (1); Gemini of Cajal bodies (9); nuclear ribonucleoprotein granule (330)
